# Formoterol fumarate dihydrate

Organism: Homo sapiens
Source: DSigDB
Evidence: PubChem bioassay activity

Targets (6):
- ABHD5 (abhydrolase domain containing 5, lysophosphatidic acid acyltransferase)
- GMNN (geminin DNA replication inhibitor): Potency 2.8184 uM
- MRGPRX1 (MAS related GPR family member X1)
- PLIN5 (perilipin 5)
- SMARCA2 (SWI/SNF related BAF chromatin remodeling complex subunit ATPase 2)
- TRA (T cell receptor alpha locus)
